PD231783
Homo sapiens, Probes & Drugs

Targets (18):
- CYP2C19 (cytochrome P450 family 2 subfamily C member 19): biochemical pActivity 5.3
- CYP2C9 (cytochrome P450 family 2 subfamily C member 9): biochemical pActivity 5.0
- CYP2D6 (cytochrome P450 family 2 subfamily D member 6 (gene/pseudogene)): biochemical pActivity 4.9
- CYP3A4 (cytochrome P450 family 3 subfamily A member 4): biochemical pActivity 4.7
- HSD17B10 (hydroxysteroid 17-beta dehydrogenase 10): biochemical pActivity 4.6
- KDM4E (lysine demethylase 4E): biochemical pActivity 4.6
- KMT2A (lysine methyltransferase 2A): biochemical pActivity 4.2
- LEF: biochemical pActivity 5.4
- MAPK1 (mitogen-activated protein kinase 1): biochemical pActivity 4.9
- MAPT (microtubule associated protein tau): biochemical pActivity 5.05
- NPC1 (NPC intracellular cholesterol transporter 1): biochemical pActivity 5.9
- PHKA2 (phosphorylase kinase regulatory subunit alpha 2): biochemical pActivity 4.55
- PKM (pyruvate kinase M1/2): biochemical pActivity 4.7
- RAB9A (RAB9A, member RAS oncogene family): biochemical pActivity 6.4
- RORC (RAR related orphan receptor C): biochemical pActivity 4.7
- SMN1 (survival of motor neuron 1, telomeric): biochemical pActivity 5.4
- TP53 (tumor protein p53): biochemical pActivity 5.0
- TSHR (thyroid stimulating hormone receptor): biochemical pActivity 4.7
